Organism: Homo sapiens
Source: CellMarker 2.0
Tissue: Gall bladder
Condition: normal

Marker genes (1):
- EPCAM (epithelial cell adhesion molecule): experiment (PMID 35075805)

Cell type: Epithelial cell, Gall bladder
Cell Ontology: CL:0000066
Papers: Patient-derived organoids for personalized gallbladder cancer modelling and drug screening. Clinical and translational medicine 2022 (PMID 35075805)
